Transcription factor: Spen (spen family transcription repressor)
Species: Mus musculus
Database: TransmiR v3, ChIP-seq

Level 1: binding at a predicted promoter (1):
- mmu-mir-6236
